# autosomal recessive spinocerebellar ataxia 30

Organism: Danio rerio
Source: Alliance of Genome Resources disease annotations
Evidence codes: IEA electronic annotation

An autosomal recessive cerebellar ataxia characterized by childhood-onset global developmental delay with variably impaired intellectual development, motor dysfunction, and cerebellar ataxia that has material basis in homozygous mutation in the PITRM1 gene on chromosome 10p15.

Associated genes (1):
- pitrm1 (pitrilysin metallopeptidase 1): implicated via orthology, IEA based on PITRM1 (Hsa)

Identifier: DOID:0070411
Synonyms: PITRM1-RELATED CONDITION; SCAR30
Parent terms: is a autosomal recessive cerebellar ataxia
